# Quebec platelet disorder

Organism: Homo sapiens
Source: Rat Genome Database disease ontology annotations
Evidence codes: EXP inferred from experiment; IAGP association of genotype and phenotype

A blood platelet disease characterized by autosomal dominant inheritance of delayed onset bleeding after challenge, moderate to severe bleeding tendencies, frequent ecchymoses, mucocutaneous bleeding, muscle and joint bleeds and platelet alpha-granule degradation that has material basis in heterozygous tandem duplication of the PLAU gene on chromosome 10q22.

Genes annotated directly (1):
- PLAU (plasminogen activator, urokinase): EXP from CTD | susceptibility, IAGP from OMIM

Identifier: DOID:0111050
Synonyms: BDPLT5; Bleeding Disorder, Platelet-Type, 5; Factor V Quebec; QPD
Parent terms: is a factor V deficiency; is a blood platelet disease
